integrator complex
Xenopus laevis, Gene Ontology annotations

A protein complex that stably associates with the C-terminus of RNA polymerase II and mediates 3'-end processing of small nuclear RNAs generated by RNA polymerase II.

Identifier: GO:0032039
Parent terms: is a nuclear protein-containing complex
Aspect: cellular component
Evidence codes: IEA electronic annotation; ISS sequence or structural similarity

Genes annotated directly (2):
- ints4.L (integrator complex subunit 4 L homeolog): part of, ISS
- ints9.S (integrator complex subunit 9 S homeolog): part of, IEA; ISS

Genes annotated directly: part of, IEA (12):
- ints5.S (integrator complex subunit 5 S homeolog)
- ints7.S (integrator complex subunit 7 S homeolog)
- ints10.L (integrator complex subunit 10 L homeolog)
- ints6.S (integrator complex subunit 6 S homeolog)
- ints6.L (integrator complex subunit 6 L homeolog)
- ints5.L (integrator complex subunit 5 L homeolog)
- ints12.L (integrator complex subunit 12 L homeolog)
- ints12.S (integrator complex subunit 12 S homeolog)
- ints14.S (integrator complex subunit 14 S homeolog)
- ints1.L (integrator complex subunit 1 L homeolog)
- ints2.S (integrator complex subunit 2 S homeolog)
- ints6l.L (integrator complex subunit 6 like L homeolog)
